Organism: Homo sapiens
Source: miEAA, GO Annotations indirect mature

microRNAs (27):
- hsa-let-7a-5p
- hsa-let-7e-5p
- hsa-miR-124-3p
- hsa-miR-205-5p
- hsa-miR-296-3p
- hsa-miR-302a-3p
- hsa-miR-302b-3p
- hsa-miR-302c-3p
- hsa-miR-302d-3p
- hsa-miR-302e
- hsa-miR-340-5p
- hsa-miR-3672
- hsa-miR-372-3p
- hsa-miR-373-3p
- hsa-miR-4476
- hsa-miR-4524a-3p
- hsa-miR-520a-3p
- hsa-miR-520b-3p
- hsa-miR-520c-3p
- hsa-miR-520d-3p
- hsa-miR-520e-3p
- hsa-miR-520f-3p
- hsa-miR-615-3p
- hsa-miR-636
- hsa-miR-6864-3p
- hsa-miR-6876-5p
- hsa-miR-9-5p

microRNA set: DNA double-strand break attachment to nuclear envelope (GO:1990683)
